Organism: Homo sapiens
Source: miEAA, miRTarBase mature

microRNAs (3):
hsa-miR-155-5p hsa-miR-218-5p hsa-miR-25-3p

microRNA set: PLEKHA5
